microRNA set: dGDP biosynthetic process (GO:0006185)
Species: Homo sapiens
Database: miEAA, GO Annotations indirect mature

microRNAs (14):
hsa-miR-5685 hsa-miR-4787-5p hsa-miR-6884-5p hsa-miR-1265 hsa-miR-485-5p hsa-miR-6840-3p hsa-miR-140-3p hsa-miR-4505 hsa-miR-6802-3p hsa-miR-6879-3p hsa-miR-4690-3p hsa-miR-124-3p hsa-miR-5787 hsa-miR-5589-5p
